Relations of Homo sapiens ZFYVE27 in MSigDB transcription factor motif sets, through Pathway Commons

ZFYVE27 has its expression controlled by ATF2; ATF3; ATF4; CREB1; ELK1; JUN; NKX2-1; PAX4; TEF.